CPNE6 (Homo sapiens): relations recorded in MSigDB transcription factor motif sets

CPNE6 has its expression controlled by CUX1; MAFG; MAZ; MYB; NF1; NFE2L1; PAX4; RREB1; SMAD3.